negative regulation of protein sumoylation
Drosophila melanogaster, Gene Ontology annotations

Any process that stops, prevents, or reduces the frequency, rate or extent of the addition of SUMO groups to a protein.

Identifier: GO:0033234
Synonyms: negative regulation of sumoylation
Parent terms: is a regulation of protein sumoylation; is a negative regulation of protein modification by small protein conjugation or removal
Regulates: negatively regulates protein sumoylation
Aspect: biological process
Evidence codes: IEA electronic annotation; IMP mutant phenotype

Genes annotated directly (3):
- Son (Son RNA binding protein): involved in, IMP PMID:31730657
- CG13705 (uncharacterized protein): involved in, IEA
- CG32237 (uncharacterized protein): involved in, IEA
